# Lymphoma_Huynh08_18genes

Organism: Homo sapiens
Source: GeneSigDB
Tissue: Lymphoma
Study organism: Human
Platform: Custom cDNA Array
Source paper: PMID 18464117, Table31

Table III. Over-representation of surface antigens of inflammatory cells n=19.
The microarray results showed that several surface markers of inflammatory genes were up-regulated in MALT lymphoma tissues. These
date implicate a strong dependency of lymphoma survival on antigen presentation. Immunohistochemical staining of CD37 of lymphoma
tissues and chronic gastritis were performed to confirm the microarray results (see also Supplemental Table II).

Genes (16):
TLR3 CD83 HLA-DQB1 CD40 HLA-DPA1 CD79B HLA-DPB1 CD44 CD37 CD86 CD1C FCGR2A CD53 HLA-DQA1 IL2RB HLA-DRB1
